Phenotype: Herpetiform corneal ulceration
Species: Homo sapiens
Database: Human Phenotype Ontology gene annotations
Description: The presence of one or more dendritic corneal epithelial ulcers characterized by a treelike branching linear pattern with feathery edges and terminal bulbs. Herpetiform corneal ulcers can be identified by fluorescein staining.
Identifier: HP:0007812
Synonyms: Dendritic corneal epithelial ulcer; Herpetiform corneal ulcers
Parent terms: is a Corneal ulceration

Genes with this phenotype in their diseases (1):
- TAT (tyrosine aminotransferase): tyrosinemia type II (OMIM:276600)
